Organism: Bos taurus
Source: Gene Ontology annotations
Aspect: biological process
Evidence codes: IEA electronic annotation

Genes annotated directly (1):
- KCNA5 (potassium voltage-gated channel subfamily A member 5): involved in, IEA

GO term: membrane repolarization during bundle of His cell action potential
The process in which ions are transported across a membrane such that the bundle of His cardiac muscle cell membrane potential changes in the direction from the positive membrane potential at the peak of the action potential towards the negative resting potential.
Identifier: GO:0086050
Synonyms: membrane repolarization during bundle of His cardiac muscle cell action potential
Parent terms: is a membrane repolarization during cardiac muscle cell action potential; part of bundle of His cell action potential
